# MUT

Organism: Homo sapiens
Source: Harmonizome dataset Pathway Commons Protein-Protein Interactions
Set type: interacting protein
Association: protein-protein associations from low-throughput or high-throughput protein-protein interaction data
Measurement: association by data aggregation

methylmalonyl CoA mutase. This gene encodes the mitochondrial enzyme methylmalonyl Coenzyme A mutase. In humans, the product of this gene is a vitamin B12-dependent enzyme which catalyzes the isomerization of methylmalonyl-CoA to succinyl-CoA, while in other species this enzyme may have different functions. Mutations in this gene may lead to various types of methylmalonic aciduria. [provided by RefSeq, Jul 2008] (NCBI Entrez Gene Database, 4594)

Genes (224):
AARS2, AASS, ABCB7, ACAD9, ACADVL, ACOT9, AFG3L2, AGK, AIFM1, ALDH18A1, ALDH1B1, ALDH1L2, ALDH2, AP2M1, ATAD3A, ATAD3B, ATP5F1A, ATP5F1B, ATP5F1C, ATP5MG, ATP5PB, ATP5PD, C1QBP, CHCHD1, CLPX,
COQ8A, COX4I1, CPT2, DAP3, DBT, DDX28, DHX30, DLD, DNAJA3, ECH1, ECI1, ERAL1, ERLIN2, ETFA, FARS2, FASTKD1, FASTKD2, FLAD1, GADD45GIP1, GLDC, GLUD1, GRPEL1, GRSF1, GTPBP10, HADHA,
HARS2, HDHD5, HK1, HNF4A, HNRNPDL, HSD17B10, HSPA1B, HSPA9, HSPD1, IGF2BP2, IMMT, ISCA1, KARS1, LETM1, LONP1, LRPPRC, MALSU1, MCAT, MCCC2, MCU, ME2, METTL17, MMAA, MMAB, MOV10,
MRM1, MRM3, MRPL1, MRPL10, MRPL11, MRPL12, MRPL13, MRPL14, MRPL15, MRPL16, MRPL17, MRPL18, MRPL19, MRPL2, MRPL20, MRPL21, MRPL22, MRPL24, MRPL27, MRPL28, MRPL3, MRPL32, MRPL37, MRPL39, MRPL4,
MRPL40, MRPL41, MRPL43, MRPL44, MRPL46, MRPL47, MRPL48, MRPL49, MRPL50, MRPL51, MRPL54, MRPL55, MRPL58, MRPL9, MRPS10, MRPS11, MRPS14, MRPS15, MRPS16, MRPS17, MRPS18A, MRPS18B, MRPS2, MRPS21, MRPS22,
MRPS23, MRPS24, MRPS25, MRPS26, MRPS27, MRPS28, MRPS30, MRPS31, MRPS34, MRPS35, MRPS5, MRPS6, MRPS7, MRPS9, MRRF, MTG1, MTIF2, MTPAP, MTRES1, NDUFA13, NDUFA9, NDUFAF3, NDUFS1, NDUFS2, NDUFS3,
NDUFS8, NDUFV1, NGRN, NIPSNAP1, NME4, NOA1, NSUN4, OAT, OXA1L, PARS2, PCBD1, PCCB, PDK3, PGAM5, PHB1, PHB2, PMPCA, PMPCB, PNPT1, POLDIP2, POLRMT, PRDX4, PRDX5, PRORP, PTCD1,
PTCD3, PUS1, PUSL1, PYCR2, RARS2, RBFA, RCC1L, RPUSD3, RPUSD4, SARS2, SDHA, SFXN1, SHMT2, SLC25A1, SLC25A10, SLC25A11, SLC25A12, SLC25A13, SLC25A18, SLC25A3, SLC25A4, SLC25A5, SLC25A6, SLIRP, SSBP1,
STOML2, SUCLA2, SUPV3L1, TARS2, TEFM, TFAM, TFB1M, THNSL1, TIMM21, TMLHE, TOP1, TRMT10C, TRUB2, TUFM, TWNK, UBC, UQCRC1, UQCRC2, UQCRFS1, VARS2, VDAC1, VDAC3, YARS2, YME1L1

Link: http://www.ncbi.nlm.nih.gov/gene/4594
